Organism: Homo sapiens
Source: Harmonizome dataset InterPro Predicted Protein Domain Annotations
Set type: protein domain
Association: protein-protein domain associations by sequence similarity to domain signatures
Measurement: association by computational motif search

Genes (8):
- CSF1R (colony stimulating factor 1 receptor)
- FLT1 (fms related receptor tyrosine kinase 1)
- FLT3 (fms related receptor tyrosine kinase 3)
- FLT4 (fms related receptor tyrosine kinase 4)
- KDR (kinase insert domain receptor)
- KIT (KIT proto-oncogene, receptor tyrosine kinase)
- PDGFRA (platelet derived growth factor receptor alpha)
- PDGFRB (platelet derived growth factor receptor beta)

Gene list: Tyrosine-protein kinase, receptor class III, conserved site
Link: https://www.ebi.ac.uk/interpro/entry/IPR001824
